Organism: Homo sapiens
Source: DisGeNET, all sources
Class: Disease or Syndrome

Score below 0.1, mostly text-mined (31):
CRP, PLAT, VEGFA, C20orf181, ADA, ALB, ALK, BAK1, BPI, CEACAM5, CSF2, CSF3, CTAA1, DNASE1, CXCL8, LCN2, LNPEP, MIP, NFKBIE, SERPINB6, SMN1, SMN2, TCF21, HACD1, UBAC1,
CAP1, SORBS1, BRD4, TMEM131, CORO7, COPD

Disease: Empyema
UMLS: C0014009
